microRNA set: ZNF500
Species: Homo sapiens
Database: miEAA, miRTarBase mature

microRNAs (65):
- hsa-miR-1224-3p
- hsa-miR-1233-3p
- hsa-miR-1250-3p
- hsa-miR-1260a
- hsa-miR-1260b
- hsa-miR-1273h-5p
- hsa-miR-129-5p
- hsa-miR-149-3p
- hsa-miR-155-5p
- hsa-miR-17-3p
- hsa-miR-1827
- hsa-miR-1915-3p
- hsa-miR-2116-3p
- hsa-miR-218-5p
- hsa-miR-30b-3p
- hsa-miR-3192-5p
- hsa-miR-34b-3p
- hsa-miR-3614-5p
- hsa-miR-3689a-3p
- hsa-miR-3689b-3p
- hsa-miR-3689c
- hsa-miR-3689d
- hsa-miR-377-5p
- hsa-miR-3929
- hsa-miR-4478
- hsa-miR-4649-3p
- hsa-miR-4713-5p
- hsa-miR-4722-5p
- hsa-miR-4728-5p
- hsa-miR-4768-3p
- hsa-miR-485-5p
- hsa-miR-490-3p
- hsa-miR-5584-5p
- hsa-miR-6077
- hsa-miR-6086
- hsa-miR-610
- hsa-miR-6134
- hsa-miR-629-3p
- hsa-miR-6499-3p
- hsa-miR-6500-3p
- hsa-miR-665
- hsa-miR-6750-5p
- hsa-miR-676-5p
- hsa-miR-6764-5p
- hsa-miR-6779-5p
- hsa-miR-6780a-5p
- hsa-miR-6785-5p
- hsa-miR-6799-5p
- hsa-miR-6807-5p
- hsa-miR-6808-5p
- hsa-miR-6822-5p
- hsa-miR-6830-3p
- hsa-miR-6851-5p
- hsa-miR-6867-3p
- hsa-miR-6880-5p
- hsa-miR-6883-5p
- hsa-miR-6884-5p
- hsa-miR-6893-5p
- hsa-miR-7106-5p
- hsa-miR-7113-5p
- hsa-miR-7160-5p
- hsa-miR-7847-3p
- hsa-miR-7851-3p
- hsa-miR-940
- hsa-miR-9500
